Organism: Homo sapiens
Source: Harmonizome dataset GO Biological Process Annotations 2015
Set type: biological process

Genes (42):
- BAZ2A (bromodomain adjacent to zinc finger domain 2A)
- SMARCA4 (SWI/SNF related BAF chromatin remodeling complex subunit ATPase 4)
- PICK1 (protein interacting with PRKCA 1)
- TRIM28 (tripartite motif containing 28)
- TDRD9 (tudor domain containing 9)
- MTA2 (metastasis associated 1 family member 2)
- EHMT1 (euchromatic histone lysine methyltransferase 1)
- TRDMT1 (tRNA aspartic acid methyltransferase 1)
- TDRD1 (tudor domain containing 1)
- PIWIL4 (piwi like RNA-mediated gene silencing 4)
- DNMT3A (DNA methyltransferase 3 alpha)
- TET3 (tet methylcytosine dioxygenase 3)
- PLD6 (phospholipase D family member 6)
- DMAP1 (DNA methyltransferase 1 associated protein 1)
- FKBP6 (FKBP prolyl isomerase family member 6 (inactive))
- GNAS (GNAS complex locus)
- ZFP57 (ZFP57 zinc finger protein)
- ATRX (ATRX chromatin remodeler)
- MGMT (O-6-methylguanine-DNA methyltransferase)
- UHRF1 (ubiquitin like with PHD and ring finger domains 1)
- CTCFL (CCCTC-binding factor like)
- FOS (Fos proto-oncogene, AP-1 transcription factor subunit)
- ASZ1 (ankyrin repeat, SAM and basic leucine zipper domain containing 1)
- MAEL (maelstrom spermatogenic transposon silencer)
- DNMT3B (DNA methyltransferase 3 beta)
- CTCF (CCCTC-binding factor)
- PIWIL2 (piwi like RNA-mediated gene silencing 2)
- EZH2 (enhancer of zeste 2 polycomb repressive complex 2 subunit)
- PRMT7 (protein arginine methyltransferase 7)
- GATAD2A (GATA zinc finger domain containing 2A)
- EHMT2 (euchromatic histone lysine methyltransferase 2)
- KMT2A (lysine methyltransferase 2A)
- DNMT1 (DNA methyltransferase 1)
- TDRD12 (tudor domain containing 12)
- DNMT3L (DNA methyltransferase 3 like)
- HEMK1 (HemK methyltransferase 1, mitochondrial release factors N(5)-glutamine)
- TDRKH (tudor and KH domain containing)
- TDRD5 (tudor domain containing 5)
- KDM1B (lysine demethylase 1B)
- KMT2E (lysine methyltransferase 2E (inactive))
- MTRR (5-methyltetrahydrofolate-homocysteine methyltransferase reductase)
- ATF7IP (activating transcription factor 7 interacting protein)

Gene set: dna methylation
The covalent transfer of a methyl group to either N-6 of adenine or C-5 or N-4 of cytosine. (Gene Ontology, GO_0006306)
Link: http://amigo.geneontology.org/amigo/term/GO:0006306
